sickle cell anemia
Mus musculus, Rat Genome Database disease ontology annotations

A sickle cell disease that is characterized by the replacement of both of the beta-globin subunits in hemoglobin with hemoglobin S, resulting in a low number of red blood cells, repeated infections, and periodic episodes of pain.

Identifier: DOID:10923
Synonyms: drepanocytosis; HbS disease; HbSS disease; Hb-SS disease without crisis; hemoglobin S disease; hemoglobin S diseases
Parent terms: is a autosomal recessive disease; is a sickle cell disease
Child terms with annotated genes: acute chest syndrome (7); Vaso-occlusive Crisis (6); Hemoglobin SC Disease (1); Sickle Cell Retinopathy (1)
Evidence codes: IAGP association of genotype and phenotype; IEP expression pattern; IMP mutant phenotype; ISO sequence orthology

Genes annotated directly (42):
- Bcl11a (BCL11 transcription factor A): severity, IMP PMID:21998251; ISO PMID:18667698 | treatment, ISO PMID:22360576
- Dhodh (dihydroorotate dehydrogenase): ISO from CTD PMID:38827
- Nos3 (nitric oxide synthase 3, endothelial cell): severity, ISO PMID:24088668
- Gstt1 (glutathione S-transferase, theta 1): susceptibility, ISO PMID:23049400
- Cyp2c66 (cytochrome P450, family 2, subfamily c, polypeptide 66): susceptibility, ISO PMID:20831548
- Nfe2l2 (nuclear factor, erythroid derived 2, like 2): ISO from CTD PMID:29255069
- Mthfr (methylenetetrahydrofolate reductase): severity, ISO PMID:22924497
- Mdm2 (MDM2 proto-oncogene): IEP PMID:21085184
- Ackr1 (atypical chemokine receptor 1): severity, ISO PMID:18248572
- F2 (coagulation factor II): ISO PMID:8191393 | disease progression, IMP PMID:26286849
- Gpx1 (glutathione peroxidase 1): IEP PMID:22620981; ISO PMID:20846340 | treatment, ISO PMID:19951064
- Hk1 (hexokinase 1): ISO PMID:5686464
- Hp (haptoglobin): ISO from CTD PMID:16597321
- Hbb-y (hemoglobin Y, beta-like embryonic chain): treatment, ISO PMID:12124399; ISO PMID:23409025
- Tgfb1 (transforming growth factor, beta 1): ISO PMID:26928604
- Hmox1 (heme oxygenase 1): IEP PMID:11238038 | treatment, ISO PMID:20306336
- Pecam1 (platelet/endothelial cell adhesion molecule 1): severity, ISO PMID:20306667
- Hbb-b1 (hemoglobin, beta adult major chain): ISO from ClinVar PMID:10203101; ISO from ClinVar PMID:10490138; ISO from ClinVar PMID:10846826; 6 more
- H2-Ab1 (histocompatibility 2, class II antigen A, beta 1): ISO PMID:19254255
- Pon1 (paraoxonase 1): ISO PMID:24508012
- Selp (selectin, platelet): IMP PMID:21071696
- Hmbs (hydroxymethylbilane synthase): ISO PMID:900140
- C3 (complement component 3): severity, ISO PMID:3896597; ISO PMID:7554454
- Cfb (complement factor B): ISO PMID:10440069; ISO PMID:12793071
- Cd40lg (CD40 ligand): ISO PMID:24368019
- Gch1 (GTP cyclohydrolase 1): sexual dimorphism, ISO PMID:24136375
- Gsr (glutathione reductase): IEP PMID:14717789
- F3 (coagulation factor III, tissue factor): ISO PMID:15795541
- Spta1 (spectrin alpha, erythrocytic 1): IAGP from MouseDO
- Tnf (tumor necrosis factor): ISO from CTD PMID:14965870; ISO PMID:8140855
- Vcam1 (vascular cell adhesion molecule 1): ISO from CTD PMID:16916123
- Alad (aminolevulinate, delta-, dehydratase): ISO PMID:900140
- Umps (uridine monophosphate synthetase): ISO from CTD PMID:38827
- Nppb (natriuretic peptide type B): ISO from CTD PMID:20408845 | severity, ISO PMID:21689089
- Cyp2c38 (cytochrome P450, family 2, subfamily c, polypeptide 38): susceptibility, ISO PMID:20831548
- Hba-a2 (hemoglobin alpha, adult chain 2): severity, ISO PMID:6196966
- Pgf (placental growth factor): ISO PMID:20040765
- Cad (carbamoyl-phosphate synthetase 2, aspartate transcarbamylase, and dihydroorotase): ISO from CTD PMID:38827
- Cd36 (CD36 molecule): ISO PMID:18322255 | treatment, IMP PMID:20015873
- Il10 (interleukin 10): treatment, IEP PMID:24281564
- Apob (apolipoprotein B): treatment, ISO PMID:24035168
- Il5 (interleukin 5): IEP PMID:25843670

Shown not to apply (1):
- Mthfr : no association, ISO PMID:20113291; ISO PMID:22924497

Further genes annotated to more specific terms (7):
Mbl2, Vegfa, Cttn, Slc4a1, Pde9a, Gstm1, Serpinf1
